Organism: Homo sapiens
Source: miEAA, GO Annotations indirect mature

microRNAs (182):
hsa-let-7b-5p, hsa-miR-1-3p, hsa-miR-105-5p, hsa-miR-106b-5p, hsa-miR-124-3p, hsa-miR-1257, hsa-miR-1275, hsa-miR-1282, hsa-miR-129-5p, hsa-miR-130b-3p, hsa-miR-130b-5p, hsa-miR-1323, hsa-miR-1470, hsa-miR-148a-3p, hsa-miR-148b-3p, hsa-miR-152-3p, hsa-miR-153-3p, hsa-miR-155-5p, hsa-miR-15b-5p, hsa-miR-181a-2-3p, hsa-miR-182-3p, hsa-miR-185-5p, hsa-miR-192-5p, hsa-miR-195-5p, hsa-miR-1972,
hsa-miR-200c-3p, hsa-miR-204-5p, hsa-miR-205-5p, hsa-miR-20b-3p, hsa-miR-211-5p, hsa-miR-2110, hsa-miR-212-5p, hsa-miR-215-5p, hsa-miR-2355-3p, hsa-miR-24-3p, hsa-miR-26b-5p, hsa-miR-30a-3p, hsa-miR-30a-5p, hsa-miR-30b-5p, hsa-miR-30c-5p, hsa-miR-30d-3p, hsa-miR-30d-5p, hsa-miR-30e-3p, hsa-miR-30e-5p, hsa-miR-3127-3p, hsa-miR-3137, hsa-miR-3145-5p, hsa-miR-3152-5p, hsa-miR-3157-5p, hsa-miR-3183,
hsa-miR-3189-3p, hsa-miR-32-5p, hsa-miR-3202, hsa-miR-320a-3p, hsa-miR-328-5p, hsa-miR-331-3p, hsa-miR-335-5p, hsa-miR-33a-5p, hsa-miR-342-3p, hsa-miR-34a-5p, hsa-miR-3614-3p, hsa-miR-3616-3p, hsa-miR-3665, hsa-miR-3713, hsa-miR-372-5p, hsa-miR-377-3p, hsa-miR-3912-5p, hsa-miR-425-5p, hsa-miR-4271, hsa-miR-4287, hsa-miR-4289, hsa-miR-4428, hsa-miR-4446-5p, hsa-miR-4464, hsa-miR-4469,
hsa-miR-448, hsa-miR-4639-3p, hsa-miR-4640-3p, hsa-miR-4643, hsa-miR-4645-5p, hsa-miR-4646-3p, hsa-miR-4661-3p, hsa-miR-4665-5p, hsa-miR-4667-3p, hsa-miR-4668-3p, hsa-miR-4672, hsa-miR-4673, hsa-miR-4685-3p, hsa-miR-4691-5p, hsa-miR-4711-3p, hsa-miR-4717-3p, hsa-miR-4723-3p, hsa-miR-4725-3p, hsa-miR-4747-5p, hsa-miR-4748, hsa-miR-4753-3p, hsa-miR-4755-5p, hsa-miR-4768-5p, hsa-miR-4774-3p, hsa-miR-486-3p,
hsa-miR-491-5p, hsa-miR-5003-5p, hsa-miR-5006-3p, hsa-miR-5007-5p, hsa-miR-500a-5p, hsa-miR-501-5p, hsa-miR-5087, hsa-miR-513b-3p, hsa-miR-5193, hsa-miR-5196-5p, hsa-miR-541-3p, hsa-miR-548o-3p, hsa-miR-5571-5p, hsa-miR-561-5p, hsa-miR-5689, hsa-miR-5692a, hsa-miR-5695, hsa-miR-603, hsa-miR-615-5p, hsa-miR-623, hsa-miR-642a-3p, hsa-miR-642b-3p, hsa-miR-6509-3p, hsa-miR-654-5p, hsa-miR-657,
hsa-miR-660-3p, hsa-miR-6732-5p, hsa-miR-6734-3p, hsa-miR-6740-3p, hsa-miR-6749-3p, hsa-miR-6751-5p, hsa-miR-6756-3p, hsa-miR-6758-5p, hsa-miR-6768-5p, hsa-miR-6769a-3p, hsa-miR-6769a-5p, hsa-miR-6769b-3p, hsa-miR-6769b-5p, hsa-miR-6780b-5p, hsa-miR-6791-3p, hsa-miR-6792-3p, hsa-miR-6795-3p, hsa-miR-6795-5p, hsa-miR-6803-5p, hsa-miR-6809-3p, hsa-miR-6812-3p, hsa-miR-6817-3p, hsa-miR-6818-5p, hsa-miR-6826-3p, hsa-miR-6829-3p,
hsa-miR-6830-5p, hsa-miR-6832-3p, hsa-miR-6833-3p, hsa-miR-6845-3p, hsa-miR-6847-5p, hsa-miR-6849-3p, hsa-miR-6856-5p, hsa-miR-6859-3p, hsa-miR-6867-3p, hsa-miR-6867-5p, hsa-miR-6873-3p, hsa-miR-6875-3p, hsa-miR-6885-5p, hsa-miR-6887-3p, hsa-miR-6887-5p, hsa-miR-6892-3p, hsa-miR-7109-5p, hsa-miR-7110-3p, hsa-miR-7113-3p, hsa-miR-7853-5p, hsa-miR-7977, hsa-miR-8055, hsa-miR-8063, hsa-miR-8485, hsa-miR-892a,
hsa-miR-9-5p, hsa-miR-92a-3p, hsa-miR-92b-3p, hsa-miR-93-5p, hsa-miR-942-3p, hsa-miR-99a-5p, hsa-miR-99b-5p

microRNA set: superoxide anion generation (GO:0042554)
